Gene list: requiring
Species: Homo sapiens
Database: Harmonizome dataset GeneRIF Biological Term Annotations
Set type: biological term
Association: gene-biological term associations from literature-supported statements describing functions of genes
Measurement: association by literature curation

Genes (147):
TNF, IGFBP3, RHOA, CXCL1, PRKDC, EPB41, RXRA, IL24, MIR205, IL2RA, TAF5L, PPARA, FMR1, LCK, RIPK1, NFKB1, ERN1, ITGB1, PRKAG2, APOBEC3G, FKRP, MYC, CILK1, ERCC4, GSK3B,
MAPK3, FAS, APP, MYD88, AVPR2, CD4, TGFB1, EIF2AK3, CCND1, RAB5A, NPC1, HCFC1, FMO3, ATXN3, ANGPTL2, RSAD2, HDAC4, IL1B, ACTA1, EGFR, SEL1L, NEDD4, DYNLL1, CCR2, SLC5A1,
SERPINE1, FZD7, AGTR1, BBS2, CBX5, POU2AF1, VEGFA, ADAMTS13, NANOG, PPARG, MKKS, ARHGEF6, IGF1, EGF, TFRC, PLD1, SFRP1, VWF, VDR, MTHFR, ZBP1, DYNC1H1, F3, UCP1, TP53,
PECAM1, IL1RN, AR, ATR, MAPK1, MET, FZD4, SLC1A2, IFNB1, BRAF, RIPK2, STAT5B, PNPLA3, NR3C1, NOD1, NDRG1, ANGPTL3, FOXP3, CCN2, CXCL8, IL6, TEK, CYP4F2, RAC1, IL16,
AGER, DIAPH1, CA2, EGR1, TP73, PTK2, TGFBR1, SFTPC, PAK1, PROC, NAMPT, CD209, KDM4C, CD226, FGF23, TLR4, IL6R, E2F1, TNFRSF8, EPHB1, ADRB1, EIF2AK2, IL21, IL2, NPC2,
OLR1, VKORC1, HIF1A, DACH1, AGTR2, KMT2A, PHF8, LGALS1, TERF2, CD22, HSD17B7, ACE, IKBKG, HRAS, CXCL12, EIF2A, KDR, ATF6, RAD50, SFTPB, PRKCE, CBLB
